microRNA set: Szrd1
Species: Mus musculus
Database: miEAA, NPInter mature

microRNAs (19):
mmu-miR-721, mmu-miR-370-3p, mmu-miR-27b-3p, mmu-miR-128-3p, mmu-miR-129-1-3p, mmu-miR-301b-3p, mmu-miR-129-2-3p, mmu-miR-130a-3p, mmu-miR-148b-3p, mmu-miR-1193-3p, mmu-miR-6341, mmu-miR-130c, mmu-miR-148a-3p, mmu-miR-6389, mmu-miR-152-3p, mmu-miR-130b-3p, mmu-miR-301a-3p, mmu-miR-27a-3p, mmu-miR-6539
